# MKN45_STOMACH

Organism: Homo sapiens
Source: Harmonizome dataset CCLE Cell Line Proteomics
Set type: cell line
Association: gene-cell line associations by differential expression of genes across cell lines
Measurement: protein expression by mass spectrometry

Diffuse Type Stomach Adenocarcinoma cell line (Cancer Cell Line Encyclopedia)

Genes (310):
GNPTAB, WARS2, PDSS2, ZNF8, ARHGEF40, INPP1, CASP1, YIPF4, RNF166, MAD2L1, SPDL1, SLC35F2, RNF157, OSBPL9, PTBP1, ABHD17B, DPM3, CIZ1, NEK3, AMOTL2, FAM89B, POLR2M, PLEKHA2, TPST2, TMEM131L,
MX2, KIF4B, ZFPL1, RNF168, ATAD2B, RMC1, MED9, FBLN1, BID, TAF7, MMS19, TBC1D10A, GCLM, MT1G, SRBD1, NSD2, TP53BP1, CDK4, UROD, PAFAH2, FCSK, PSMD4, PARP1, KDSR, CPSF1,
SFPQ, SLC9A6, DNLZ, CORO7, VKORC1, ZNF177, MKI67, RACK1, THAP12, SLC35A1, CD14, VAV2, TMEM192, MVD, ZBED3, C18orf32, CCZ1, TRIM5, SLC27A1, ITPKA, NAPG, EIF2B2, SIN3A, TLE3, FUS,
MCCC1, KDM5A, GUF1, ATM, SEC13, EPS15L1, TUBA1B, TOP1, RPS2, KIF5C, ARFGAP3, GTF2IRD1, ANXA8, PPIB, DXO, HABP4, NEDD4L, PSEN1, PLCG2, MYOF, L3HYPDH, FBXO3, ATXN3, MED13, GRSF1,
TASOR, CDK1, UBE4B, CDK3, SENP8, POFUT2, TMEM63B, NOLC1, MZT1, RC3H2, ADIPOR1, PHF14, PLEKHF1, MLX, POLG, ACAD10, PAK3, GAP43, MRPL28, L3MBTL2, KRT9, HIKESHI, SOX2, TRMT2A, RBBP6,
KHSRP, FBXL17, ZNF654, ACAP2, SERPINB1, SCN11A, NPAT, COL6A2, KATNAL1, NRG1, IER3IP1, RPL36AL, KIF23, POLE3, HNRNPD, GALNT10, ATRN, CHTF8, TSLIG1, SUCLA2, FERRY3, SEC16A, NUCLEOLIN, ENAH, SRP14,
SUPT16H, POGLUT2, ATP5F1A, XPO1, COP1, RP2, LDB1, RBM41, CHFR, ANKIB1, RPS6KB2, SYNGAP1, SPRY4, NNT, GLIPR2, NDUFA11, VARS1, SUMO3, NFXL1, STEAP4, KLHL20, MUC4, SUMF2, MGME1, PBRM1,
CTTNBP2NL, RPA3, RECK, CRIM1, VPS13B, ARHGEF11, TMEM120B, NTMT1, TIMMDC1, A1CF, BHLHE40, MCOLN1, SYVN1, JOSD1, NUP93, HDGF, LRP11, DOP1B, RPL7, TXN2, RBM25, TIA1, YIF1B, CEBPD, CCDC47,
CLSTN1, PPP3R2, TLE4, C18ORF21, POP1, ZNF185, PHACTR4, CDKN2AIP, KDM2A, BAG1, DLST, CCDC92, MX1, THYN1, PAN2, SNX16, GOT2, GSK3B, ATP2B1, REEP3, IK, PSMD3, MAP3K20, MRPS16, CALD1,
PABIR2, UCKL1, TMED8, C1D, THEM6, CCDC117, RAB8B, GRHL1, TMEM259, CA12, HPSE, CADM4, CHAF1A, NF1, MRPL18, U2AF1, STX7, TMEM11, MKRN1, RPS9, WDR36, FITM2, SCEL, MBD1, USP9X,
ATAD5, RAD51C, KSR1, BTBD1, SMARCC2, PSMA2, ARHGAP42, CASK, PHGDH, POM121, CTAGE15, WDR37, DIPK2A, PCLAF, PSMB3, CHTF18, UQCRC1, SPPL2B, RIPK2, CSE1L, FBXO28, ASAP1, ILF3, NFU1, APLP2,
GNG10, ANGEL1, SPHK2, SATB2, LAMB2, RABGGTB, SPECC1L, WNK1, MRPS11, HSPE1, MISO1, SPANXB1, RER1, ATG12, MEX3D, TRAF6, CRLF3, CASP2, PALLD, ZNRF1, PXMP4, ABAT, MYL9, KLF3, KIF5B,
TSC1, NEK6, DOCK10, MXRA5, MAT2A, RALB, MAP4K4, CCDC106, GARS1, NT5DC3

Link: https://depmap.org/portal/cell_line/MKN45_STOMACH
